transforming growth factor beta receptor signaling pathway (GO:0007179)
Caenorhabditis elegans, WormEnrichr library GO Biological Process GeneRIF Predicted zscore

Set type: genes predicted for the term from their co-expression with genes already linked to it

Genes (200):
aat-5, abts-3, ace-2, acy-1, acy-3, aex-3, amt-3, arcp-1, atgp-1, atln-2, bam-2, bug-1, C26D10.6, C34F6.10, cab-1, cal-4, camt-1, cca-1, ccb-1, cccp-1, cdka-1, ceh-18, cest-19, cfi-1, cha-1,
ckk-1, ckr-2, clh-2, clip-1, cpna-5, daf-5, dgk-1, dgk-3, dgk-5, DH11.5, dlk-1, dmsr-1, dmsr-8, dop-1, dop-2, dop-5, dyc-1, dyn-1, egl-10, egl-19, egl-2, egl-44, egl-8, exp-2, F10E7.9,
F20D6.8, F21D12.3, F28C1.3, F28E10.1, F32B5.7, F46G10.2, F54G2.1, fbxl-1, fmil-1, frm-3, gar-2, gbb-1, gbb-2, gfrl-1, glb-24, gpa-7, gpcp-1, H01G02.3, H10E21.5, H11E01.3, hda-4, hif-1, hlh-30, ida-1, ilcr-1,
inx-1, ist-1, jip-1, jnk-1, jph-1, K02A6.3, K05F1.6, kcc-2, kcnl-1, kcnl-2, kin-1, kin-2, kin-29, klp-4, kvs-3, let-756, lev-10, lgc-39, lgc-50, lim-9, lin-14, lin-2, lin-59, M02E1.1, madd-4,
marc-5, mec-1, mef-2, mfsd-6, mgl-2, mgl-3, mig-39, mpz-1, nca-2, ncr-1, ncx-4, nep-11, nep-21, nep-26, nfki-1, nhr-1, nhr-40, nhr-88, nlg-1, nlp-14, nlp-8, nrsn-1, nrx-1, nssp-70, olrn-1,
pde-1, pde-3, pde-4, pde-6, pdfr-1, pef-1, pghm-1, pitp-1, plc-1, prhg-1, ptl-1, ptp-1, ptp-3, qui-1, rbf-1, rgs-6, rhgf-1, rpm-1, rpy-1, sad-1, saeg-1, seb-3, sem-4, shl-1, sipa-1,
slo-1, slo-2, sma-9, snt-4, spv-1, syd-1, T07F12.4, T12A7.2, T13H5.1, T23F2.2, T28D6.4, T28D6.5, tax-6, tmc-1, tom-1, tpa-1, trk-1, trp-2, twk-2, unc-1, unc-10, unc-103, unc-104, unc-13, unc-14,
unc-16, unc-18, unc-2, unc-36, unc-41, unc-43, unc-44, unc-49, unc-53, unc-58, unc-64, unc-7, unc-73, unc-77, unc-79, unc-80, unc-9, VM106R.1, xbx-5, Y105C5A.15, Y54G2A.26, Y64G10A.7, ZC581.9, zfh-2, ZK265.7
